Organism: Drosophila melanogaster
Source: Alliance of Genome Resources disease annotations
Evidence codes: IEA electronic annotation

Associated genes (1):
- Nup160 (Nucleoporin 160kD): implicated, CEC (P{UAS-Nup160.RNAi.U}unspecified) PMID:30910934 | implicated via orthology, IEA based on NUP160 (Hsa)

Disease: nephrotic syndrome type 19
A familial nephrotic syndrome that has material basis in compound heterozygous mutation in the NUP160 gene on chromosome 11p11.
Identifier: DOID:0080394
Synonyms: NPHS19; NUP160-related condition
Parent terms: is a autosomal recessive disease; is a familial nephrotic syndrome
